positive regulation of retrograde axon cargo transport
Homo sapiens, Gene Ontology annotations

Any process that activates or increases the frequency, rate or extent of retrograde axon cargo transport.

Identifier: GO:2001019
Synonyms: positive regulation of retrograde axonal transport
Parent terms: is a positive regulation of intracellular transport; is a regulation of retrograde axon cargo transport
Regulates: positively regulates retrograde axonal transport
Aspect: biological process
Evidence codes: IDA direct assay

Genes annotated directly (2):
- RUFY3 (RUN and FYVE domain containing 3): involved in, IDA PMID:35314674
- RUFY4 (RUN and FYVE domain containing 4): involved in, IDA PMID:35314674
